Organism: Drosophila melanogaster
Source: FlyBase phenotype annotations (phenotypic class, or the anatomical structure affected)
Further genes annotated only to more specific terms: 998

Genes whose perturbation gives this phenotype (12):
- Alh (Alhambra): Alh<RV95> PMID:11165485
- amrt (amaretto): amrt<Δ> (embryonic stage, maternal effect) PMID:34905536
- amx (almondex): amx<ΔCDS> (embryonic stage, maternal effect) PMID:34905536
- Appl (beta amyloid protein precursor-like): Appl<d> PMID:11709151
- bib (big brain): bib<1> (somatic clone) PMID:12699617
- bisc (biscotti): bisc<Δ> (embryonic stage, maternal effect) PMID:34905536
- gcm (glial cells missing): gcm<ΔP1> PMID:11783993; gcm<1> PMID:14624243
- ham (hamlet): ham<1> (somatic clone) PMID:12699617; ham<1> PMID:12699617
- Khc (Kinesin heavy chain): Khc<8> PMID:11709151
- Klc (Kinesin light chain): Klc<8ex94> PMID:11709151
- neur (neuralized): neur<GAL4-A101> PMID:18061562; neur<GAL4-A101> PMID:23045391
- Su(H) (Suppressor of Hairless): Su(H)<S269D> (embryonic stage) PMID:33937259; Su(H)<attP> (embryonic stage) PMID:33937259

Phenotype: larval nervous system
Nervous system of the embryo/larva.
Identifier: FBbt:00001911
Synonyms: embryonic/larval nervous system
Parent terms: is a nervous system; part of larva
Child terms with annotated genes: larval glial cell (54); larval neuron (383); larval central nervous system (614); larval peripheral nervous system (452); nervous system of embryonic/larval thorax (69); nervous system of embryonic/larval abdomen (65); neuron projection bundle of larval ventral nerve cord (134); embryonic/larval midline accessory cell (4)
